Organism: Homo sapiens
Source: Harmonizome dataset NURSA Protein-Protein Interactions
Set type: interacting protein
Association: protein-protein associations by co-occurrence of proteins in complexes recovered using IP-MS
Measurement: protein complex by immuno-precipitation followed by mass spectrometry

Genes (3):
- TPR (translocated promoter region, nuclear basket protein)
- H2BC17 (H2B clustered histone 17)
- PRICKLE4 (prickle planar cell polarity protein 4)

Gene set: TUBA3C
tubulin, alpha 3c. Microtubules of the eukaryotic cytoskeleton perform essential and diverse functions and are composed of a heterodimer of alpha and beta tubulin. The genes encoding these microtubule constituents are part of the tubulin superfamily, which is composed of six distinct families. Genes from the alpha, beta and gamma tubulin families are found in all eukaryotes. The alpha and beta tubulins represent the major components of microtubules, while gamma tubulin plays a critical role in the nucleation of microtubule assembly. There are multiple alpha and beta tubulin genes and they are highly conserved among and between species. This gene is an alpha tubulin gene that encodes a protein 99% identical to the mouse testis-specific Tuba3 and Tuba7 gene products. This gene is located in the 13q11 region, which is associated with the genetic diseases Clouston hidrotic ectodermal dysplasia and Kabuki syndrome. [provided by RefSeq, Jul 2008] (NCBI Entrez Gene Database, 7278)
Link: http://www.ncbi.nlm.nih.gov/gene/7278
